Organism: Candida dubliniensis CD36
Source: Gene Ontology annotations
Aspect: biological process
Evidence codes: IEA electronic annotation

Genes annotated directly (1):
- CD36_80360 (Mn(2+) transporter): acts upstream of or within, IEA

Further genes annotated to more specific terms (3):
- CD36_46230 (metal cation transporter)
- ZRT2 (low-affinity Zn(2+) transporter)
- CD36_16990 (Zn(2+) transporter)

GO term: zinc ion transport
The directed movement of zinc (Zn II) ions into, out of or within a cell, or between cells, by means of some agent such as a transporter or pore.
Identifier: GO:0006829
Synonyms: zinc II ion transport; zinc transport
Parent terms: is a transition metal ion transport
Child terms with annotated genes: zinc ion transmembrane transport (3)
